# group III metabotropic glutamate receptor activity

Organism: Bos taurus
Source: Gene Ontology annotations
Aspect: molecular function
Evidence codes: IBA biological aspect of ancestor; IEA electronic annotation

A G protein-coupled receptor that is activated by L-AP-4 and inhibits adenylate cyclase activity.

Genes annotated directly (2):
- GRM7 (glutamate metabotropic receptor 7): enables, IEA
- GRM8 (glutamate metabotropic receptor 8): enables, IBA

Identifier: GO:0001642
Parent terms: is a adenylate cyclase inhibiting G protein-coupled glutamate receptor activity
